Organism: Mus musculus
Source: miEAA, GO Annotations indirect mature

microRNAs (20):
mmu-miR-30e-5p, mmu-miR-3473b, mmu-miR-186-5p, mmu-miR-129-1-3p, mmu-miR-335-3p, mmu-miR-3085-3p, mmu-miR-149-5p, mmu-miR-1892, mmu-miR-3098-3p, mmu-miR-129-2-3p, mmu-miR-122-5p, mmu-miR-203-3p, mmu-miR-378a-3p, mmu-miR-129-5p, mmu-miR-590-3p, mmu-miR-3083-5p, mmu-miR-5120, mmu-miR-683, mmu-miR-1896, mmu-miR-3064-5p

microRNA set: coproporphyrinogen oxidase activity (GO:0004109)
